positive regulation of sarcomere organization
Bos taurus, Gene Ontology annotations

Any process that increases the rate, frequency or extent of myofibril assembly by organization of muscle actomyosin into sarcomeres. The sarcomere is the repeating unit of a myofibril in a muscle cell, composed of an array of overlapping thick and thin filaments between two adjacent Z discs.

Identifier: GO:0060298
Synonyms: positive regulation of sarcomere organisation
Parent terms: is a positive regulation of striated muscle cell differentiation; is a positive regulation of cytoskeleton organization; is a regulation of sarcomere organization; is a positive regulation of supramolecular fiber organization
Regulates: positively regulates sarcomere organization
Aspect: biological process
Evidence codes: IEA electronic annotation

Genes annotated directly (3):
- BMP10 (bone morphogenetic protein 10): involved in, IEA
- EDN1 (endothelin 1): involved in, IEA
- PROX1 (prospero homeobox 1): involved in, IEA
